Set: NACA
Species: Homo sapiens
Database: Harmonizome dataset Pathway Commons Protein-Protein Interactions
Description: nascent polypeptide-associated complex alpha subunit. The protein encoded by this gene associates with basic transcription factor 3 (BTF3) to form the nascent polypeptide-associated complex (NAC). NAC binds to nascent proteins as they emerge from the ribosome, blocking interaction with the signal recognition particle (SRP) and preventing mistranslocation to the endoplasmic reticulum. However, nascent proteins with an exposed signal peptide will not be bound by the encoded protein, enabling them to bind the SRP and enter the secretory pathway. This protein has been determined to be an IgE autoantigen in atopic dermatitis patients. Several transcript variants encoding two different isoforms have been found for this gene. [provided by RefSeq, Oct 2011] (NCBI Entrez Gene Database, 4666)
Link: http://www.ncbi.nlm.nih.gov/gene/4666
Set type: interacting protein
Association: protein-protein associations from low-throughput or high-throughput protein-protein interaction data
Measurement: association by data aggregation

Genes (1453):
AARS1, ABAT, ABCE1, ABCF1, ABHD10, ABL1, ABO, ACAA1, ACACA, ACAD9, ACADM, ACADVL, ACAT1, ACBD5, ACLY, ACO2, ACOT13, ACOX1, ACP1, ACSL3, ACSL5, ACSM3, ACTA2, ACTB, ACTBL2,
ACTC1, ACTG1, ACTN1, ACTN4, ACTR1A, ACTR2, ACTR3, ADAMTSL4, ADAP1, ADD1, ADD3, AFDN, AGFG1, AGL, AGO1, AGO2, AGPS, AHCY, AHNAK, AHSG, AIFM1, AIMP2, AIP, AK2, AKR1C1,
AKR7A2, AKT1, ALB, ALDH18A1, ALDH1B1, ALDH2, ALDH3A2, ALDH9A1, ALDOA, ALDOC, ALYREF, AMPD1, ANAPC10, ANK2, ANKHD1, ANKRD17, ANP32A, ANP32B, ANXA1, ANXA11, ANXA2, ANXA3, ANXA4, ANXA5, ANXA6,
ANXA7, AP1B1, AP2A1, AP2A2, AP2B1, AP2M1, AP2S1, AP3B1, AP3D1, AP3S1, APEX1, APLP1, APMAP, APOBEC3B, APOBEC3C, APOE, APRT, ARCN1, ARF1, ARF3, ARF4, ARF5, ARF6, ARHGAP1, ARHGAP8,
ARHGEF1, ARHGEF7, ARL1, ARL2, ARL8B, ARPC3, ARPC4, ASF1A, ASH2L, ASNS, ATAD3A, ATF2, ATG3, ATG4B, ATG7, ATIC, ATP1A1, ATP2A2, ATP2A3, ATP5F1A, ATP5F1B, ATP5F1C, ATP5ME, ATP5MG, ATP5PO,
ATP6V1B2, ATXN2L, B3GAT3, BACH1, BAG2, BAG6, BASP1, BCAP31, BCAS2, BCKDHA, BCL7C, BET1, BLVRB, BMP2K, BMS1, BOLA2, BRIX1, BROX, BSG, BTF3, BUB3, BYSL, BZW1, BZW2, C18orf32,
C1orf35, C1QBP, C8orf33, CACYBP, CAD, CALM1, CALML5, CALR, CALU, CAMSAP3, CAND1, CANX, CAP1, CAPN1, CAPNS1, CAPRIN1, CAPZA1, CAPZB, CARM1, CAT, CBL, CBR3, CBX3, CCAR1, CCDC59,
CCDC90B, CCT2, CCT3, CCT4, CCT5, CCT6A, CCT7, CCT8, CD2AP, CD44, CD46, CD81, CD9, CDC23, CDC42, CDC42BPB, CDC5L, CDC73, CDH1, CDK1, CDK2, CDK4, CDK5, CELF2, CEP55,
CFL1, CHAF1A, CHCHD3, CHD4, CHLSN, CHMP2A, CHMP4B, CIRBP, CKAP5, CLASP1, CLDN3, CLIC1, CLIC2, CLIC5, CLNS1A, CLTA, CLTB, CLTC, CLTCL1, CLU, CMBL, CNBP, CNDP2, CNN2, CNOT1,
CNOT12, CNOT9, COA5, COASY, COL1A1, COLGALT1, COMT, COPA, COPB1, COPB2, COPE, COPG1, COPZ1, CORO1B, CORO1C, COX5B, COXFA4, CPNE1, CPS1, CPSF6, CPSF7, CPT1A, CRKL, CS, CSE1L,
CSK, CSNK1A1, CSNK2A1, CSNK2B, CSTB, CTNNB1, CTNND1, CTPS1, CTSA, CTSD, CTSH, CTTN, CUL2, CUL3, CYC1, CYCS, CYFIP1, CYP2C8, CYP4Z2P, CYTH1, CYTH2, CYTH3, DAB2, DAGLB, DARS1,
DAZAP1, DBN1, DCD, DCPH1, DDB1, DDOST, DDX1, DDX17, DDX18, DDX21, DDX39B, DDX3X, DDX42, DDX47, DDX5, DDX50, DDX6, DECR1, DES, DGAT2L7P, DHX15, DHX16, DHX29, DHX30, DHX9,
DIAPH1, DIMT1, DLAT, DLD, DNAJA2, DNAJB1, DNAJC10, DNAJC7, DNAJC9, DNM1L, DNM2, DNMT1, DOK1, DRG1, DSC2, DSG1, DSP, DSTN, DTD1, DTYMK, DUSP23, DUT, DYNC1H1, DYNC1I2, DYNC1LI1,
DYNC1LI2, DYNLL2, EBNA1BP2, ECH1, ECPAS, EDC4, EEF1A1, EEF1A2, EEF1B2, EEF1D, EEF1E1, EEF1G, EEF2, EFTUD2, EHD1, EHD4, EIF2S1, EIF2S2, EIF2S3, EIF3A, EIF3B, EIF3C, EIF3D, EIF3E, EIF3F,
EIF3I, EIF3K, EIF3L, EIF4A1, EIF4A3, EIF4E, EIF4G1, EIF4G2, EIF4G3, EIF4H, EIF5, EIF5A, EIF5A2, EIF5B, ELAVL1, EMD, EMG1, EML4, ENO1, ENO2, EPB41, EPB41L2, EPCAM, EPDR1, EPN1,
EPPK1, EPRS1, EPS15, EPS15L1, ERAP1, ERLIN1, ERLIN2, ERO1A, ERP29, ESD, ESS2, ESYT1, ESYT2, ETF1, ETFA, ETHE1, EWSR1, EXOSC10, EXOSC2, EXOSC3, EXOSC6, EXOSC9, EZR, F7, FADD,
FAM91A1, FANCI, FAR2, FARSB, FASN, FAU, FBL, FDFT1, FEN1, FERMT2, FERMT3, FH, FIP1L1, FIS1, FKBP10, FKBP1A, FKBP4, FLCN, FLG2, FLNA, FLNB, FLNC, FLOT1, FLOT2, FLYWCH1,
FN1, FNIP1, FNTA, FOS, FSCN1, FTSJ3, FUBP1, FUBP3, FUNDC2, FUS, G3BP1, G6PD, GABARAP, GABARAPL1, GABARAPL2, GALE, GALK1, GANAB, GAPDH, GAR1, GARS1, GART, GATAD2A, GCN1, GDI2,
GET4, GFAP, GIPC1, GLB1, GLRX3, GLS, GLUD1, GLUD2, GMPS, GNAI3, GNB1L, GNB2, GNL3, GNL3L, GNPAT, GOLGA7, GOT1, GP1BB, GPC6, GPI, GRB2, GRPEL1, GRWD1, GSN, GSTK1,
GSTO1, GSTP1, GTF2B, GTF2I, GTF3C4, GTPBP1, GTPBP4, GTSE1, GYG1, GYS1, H1-10, H1-2, H1-3, H1-4, H1-5, H2AC1, H2AC4, H2AX, H2AZ2, H2BC11, H2BC12, H2BC12L, H2BC13, H2BC21, H3-4,
H3C2, H4C6, HACD3, HADHA, HADHB, HBA2, HBE1, HBG1, HBG2, HBZ, HDAC1, HDAC2, HDGF, HDHD5, HEATR1, HEBP2, HEXA, HEY1, HIBCH, HIKESHI, HIP1, HIP1R, HK1, HK2, HLA-A,
HLA-B, HLA-H, HMGA1, HMGB1, HMGB2, HMMR, HNRNPA0, HNRNPA1, HNRNPA2B1, HNRNPA3, HNRNPAB, HNRNPC, HNRNPD, HNRNPDL, HNRNPF, HNRNPH1, HNRNPH2, HNRNPH3, HNRNPK, HNRNPL, HNRNPM, HNRNPR, HNRNPU, HNRNPUL1, HOXA9,
HOXB9, HOXC8, HOXC9, HP1BP3, HPRT1, HSD17B10, HSD17B4, HSDL2, HSP90AA1, HSP90AA2P, HSP90AB1, HSP90B1, HSPA1B, HSPA1L, HSPA4, HSPA5, HSPA6, HSPA7, HSPA8, HSPA9, HSPB1, HSPD1, HSPE1, HSPG2, HSPH1,
HUWE1, HYOU1, IARS1, IDH1, IDH2, IDI1, IER3IP1, IFIT5, IGF2BP1, IGF2BP2, IGF2BP3, IGF2R, IGHG1, IGHG2, IGHM, IGKV1-5, IGSF21, ILF2, ILF3, ILK, IMMT, IMPDH2, INPP4B, INPPL1, INTS10,
INTS13, INTS14, INTS15, IPO4, IPO5, IPO7, IQGAP1, IQGAP2, ISG15, IST1, ITGA2, ITGA3, ITGA4, ITGA5, ITGA6, ITGAV, ITGB1, ITGB4, ITSN2, JUN, JUP, KANK2, KARS1, KBTBD6, KEAP1,
KHSRP, KIDINS220, KIF2A, KIF2C, KIF5B, KLF16, KPNA2, KPNB1, KRAS, KRT1, KRT10, KRT13, KRT14, KRT16, KRT17, KRT18, KRT19, KRT2, KRT24, KRT3, KRT31, KRT4, KRT5, KRT6A, KRT6B,
KRT6C, KRT7, KRT75, KRT76, KRT77, KRT8, KRT82, KRT9, KYAT3, KYNU, LARP1, LARS1, LASP1, LBR, LCP1, LDHA, LDHB, LENG1, LETM2, LGALS1, LGALS3, LGALS3BP, LGALS4, LGALS7B, LGMN,
LLGL2, LMNA, LMNB1, LONP1, LRBA, LRIF1, LRPPRC, LRRC57, LRRC59, LRRFIP1, LSM12, LSM14A, LSM2, LSM3, LYAR, LYPLA1, LYPLA2, MACF1, MACROD1, MACROH2A1, MAGED2, MAP4, MAP7D2, MAPK1, MAPRE1,
MARCKS, MARCKSL1, MARK2, MARS1, MATR3, MAZ, MBNL1, MCM2, MCM3, MCM4, MCM5, MCM6, MCM7, MDH2, MDM2, MDN1, MED14, MED30, MED8, MEMO1, MIF, MKI67, MOGS, MOV10, MPP1,
MRPL13, MRPL19, MRPL43, MRPS23, MRPS28, MRPS34, MRPS6, MRTO4, MSANTD4, MSI2, MSN, MSX1, MTHFD1, MTREX, MX1, MYBBP1A, MYDGF, MYH10, MYH14, MYH9, MYL12A, MYL12B, MYL4, MYL6, MYL6B,
MYO18A, MYO1D, MYO1E, MZT2B, NAA15, NAA38, NACA2, NACA4P, NAP1L1, NAPA, NAPG, NARS1, NAT10, NAXE, NBR1, NCBP1, NCOA7, NCOR1, NDUFA2, NDUFA5, NDUFA9, NDUFS1, NDUFS3, NDUFV2, NECAP2,
NEDD4, NEFM, NEK9, NHERF1, NHP2, NIF3L1, NIPSNAP1, NIPSNAP2, NME1, NME2, NME2P1, NONO, NOP2, NOP56, NOP58, NPEPPS, NPM1, NQO1, NSDHL, NSF, NSMAF, NSUN2, NTPCR, NUCLEOLIN, NUDC,
NUDT1, NUDT21, NUDT4, NUMA1, NUP155, NUP205, NUP210, NUP214, NUP50, NUP88, NUP93, NXF1, OAT, OLA1, OPA1, OTUB1, OXSR1, P3H1, P4HA2, P4HB, PA2G4, PABPC1, PABPC4, PABPN1, PAFAH1B2,
PAFAH1B3, PAICS, PARP1, PC, PCBD1, PCBP1, PCBP2, PCK2, PCM1, PCMT1, PCNA, PDAP1, PDCD10, PDCD5, PDCD6, PDCD6IP, PDCD7, PDHA1, PDHB, PDIA3, PDIA4, PDIA6, PDLIM5, PDS5A, PDZD8,
PEF1, PELP1, PES1, PFDN2, PFKL, PFKP, PFN1, PFN2, PGAM1, PGAM2, PGAM5, PGK1, PGM2, PHB1, PHB2, PHF5A, PHGDH, PHLDB1, PI4KA, PICALM, PIGS, PIK3R2, PIN1, PIP, PITPNB,
PKLR, PKM, PKN2, PKP1, PLCB3, PLEC, PLEK2, PLLP, PLOD1, PLOD3, PLS1, PLS3, PLXNB2, PMVK, PNP, POF1B, POFUT1, POLDIP3, POLR1C, POLR2A, POLR2C, POLRMT, POTEE, PPA1, PPIA,
PPIB, PPID, PPIF, PPIH, PPIL1, PPP1CA, PPP1CB, PPP1CC, PPP2CA, PPP2R1A, PPP2R2B, PPP2R2D, PPT1, PRC1, PRDX1, PRDX2, PRDX3, PRDX4, PRDX5, PRDX6, PRKAR2A, PRKCB, PRKCI, PRKCSH, PRKDC,
PRKN, PRMT1, PRMT5, PRPF19, PRPF3, PRPF31, PRPF38B, PRPF39, PRPF4, PRPF8, PRPH, PRPS2, PRRC1, PRRC2C, PRXL2A, PSIP1, PSMA1, PSMA2, PSMA3, PSMA4, PSMA5, PSMA6, PSMA7, PSMB1, PSMB2,
PSMB3, PSMB4, PSMB5, PSMB6, PSMC1, PSMC3, PSMC5, PSMC6, PSMD11, PSMD12, PSMD13, PSMD2, PSMD6, PSMD9, PSME3, PSMG1, PSMG2, PTBP1, PTBP3, PTGES2, PTGES3, PTGFRN, PTPN1, PTPN11, PTPN23,
PTPN9, PUF60, PUM1, PUS1, PWP1, PWP2, PYCR1, PYGB, QARS, QKI, QPCT, RAB10, RAB11A, RAB11B, RAB14, RAB15, RAB1A, RAB21, RAB23, RAB2A, RAB2B, RAB33B, RAB35, RAB39A, RAB5B,
RAB5C, RAB6A, RAB7A, RAB8A, RAB8B, RABAC1, RABL6, RAC1, RAC2, RAC3, RACK1, RAD21, RAE1, RALA, RALB, RALY, RAN, RANBP1, RANBP6, RANGAP1, RAP1B, RAP2B, RAP2C, RARS1, RAVER1,
RBBP4, RBBP6, RBFOX2, RBM12, RBM14, RBM3, RBM34, RBM39, RBM4, RBMX, RBMXL2, RCBTB1, RCC1, RCC2, RCN2, RDX, REPS1, RER1, RFC1, RFC4, RFC5, RHEB, RHOC, RHOG, RIF1,
RMDN1, RNH1, RNPC3, RO60, RPA1, RPA2, RPL10, RPL10A, RPL10L, RPL11, RPL12, RPL13, RPL13A, RPL14, RPL15, RPL17, RPL18, RPL18A, RPL19, RPL21, RPL22, RPL23, RPL23A, RPL24, RPL26,
RPL27, RPL27A, RPL28, RPL29, RPL3, RPL30, RPL31, RPL32, RPL34, RPL35, RPL35A, RPL36, RPL38, RPL4, RPL5, RPL6, RPL7, RPL7A, RPL8, RPLP0, RPLP1, RPLP2, RPN1, RPN2, RPRD1A,
RPRD1B, RPS10, RPS11, RPS13, RPS14, RPS15, RPS15A, RPS16, RPS17, RPS18, RPS19, RPS19BP1, RPS2, RPS20, RPS21, RPS23, RPS24, RPS25, RPS26, RPS27, RPS28, RPS3, RPS3A, RPS4X, RPS5,
RPS6, RPS7, RPS8, RPS9, RPSA, RPTN, RRAS, RRP1B, RSL1D1, RSU1, RTCB, RTN4, RTRAF, RUVBL1, RUVBL2, S100A10, S100A11, S100A16, S100A2, S100A4, S100A7, S100A8, S100A9, SACK1D, SAMHD1,
SAR1A, SAR1B, SARNP, SARS1, SART3, SCAP, SCCPDH, SCP2, SCRIB, SDCBP, SDHA, SDHB, SEC16A, SEC22B, SEC23A, SEC23B, SEC24A, SEC24B, SEC24C, SEC31A, SEC61B, SEPTIN11, SEPTIN2, SEPTIN7, SEPTIN9,
SERBP1, SERPINB13, SERPINB2, SERPINB3, SERPINB4, SERPINE1, SERPINH1, SET, SF1, SF3A3, SF3B1, SF3B3, SF3B5, SFN, SFPQ, SFXN1, SGPL1, SHMT2, SIN3A, SIPA1, SKA3, SLC25A1, SLC25A12, SLC25A13, SLC25A24,
SLC25A3, SLC25A5, SLC25A6, SLC2A1, SLC3A2, SLIRP, SLK, SMAP2, SMARCA4, SMARCA5, SMARCB1, SMC3, SMCHD1, SNAP23, SNAP29, SNAPIN, SND1, SNRNP200, SNRNP35, SNRNP70, SNRPA, SNRPA1, SNRPB, SNRPC, SNRPD1,
SNRPD2, SNRPD3, SNRPE, SNRPF, SNRPG, SNU13, SNX2, SNX3, SNX5, SOD2, SPP1, SPTAN1, SPTBN1, SQOR, SQSTM1, SRI, SRM, SRP14, SRP19, SRP54, SRP68, SRP72, SRP9, SRPK1, SRRT,
SRSF1, SRSF2, SRSF3, SRSF5, SRSF6, SRSF7, SRSF9, SSB, SSBP1, SSR1, SSR4, SSRP1, ST13, STARD10, STAT5B, STAU1, STBD1, STIP1, STMN1, STOM, STON2, STX3, STX4, STXBP3, STXBP5,
SUB1, SUMF2, SUMO1, SUPT16H, SUPT5H, SYK, SYNCRIP, SYNE1, TACSTD2, TAF15, TAGLN2, TARDBP, TARS1, TBC1D15, TBC1D2B, TBC1D4, TBK1, TCERG1, TCP1, TENM3, TERF2, TEX10, TF, TFAM, TFCP2,
TFG, TFRC, TGM1, TGM2, THOC2, TIA1, TIAL1, TIMM44, TIMM50, TIMM9, TK1, TKT, TLN1, TMED10, TMEM109, TMEM160, TMEM33, TMOD2, TMOD3, TMPO, TMX1, TNPO1, TNPO2, TNRC6B, TNRC6C,
TOMM34, TOP1, TOP2A, TOPBP1, TOR1A, TOR1B, TP53, TPD52, TPD52L2, TPI1, TPM1, TPM3, TPM4, TPR, TRA2A, TRAP1, TRAPPC3, TRIM21, TRIM25, TRIM28, TRIM33, TRIP11, TSPAN8, TSR1, TTC39B,
TTC9C, TTLL12, TUBA1A, TUBA1B, TUBA1C, TUBA3C, TUBA4A, TUBB, TUBB1, TUBB2A, TUBB3, TUBB4B, TUBB6, TUFM, TXLNA, TXLNB, TXN, TXNDC12, TXNDC5, TYMS, U2AF1, U2AF2, U2SURP, UBA52, UBAP2L,
UBC, UBD, UBE2L3, UBE2M, UBE2N, UBL5, UCHL5, UCK2, UGDH, UPF1, UPF2, UQCRC1, UQCRC2, USP15, USP39, UTP18, VAMP8, VAPA, VARS1, VASP, VAT1, VCAM1, VCL, VCP, VDAC1,
VDAC2, VDAC3, VIM, VPS26A, VPS28, VPS35, VPS45, VPS4B, VPS51, VSNL1, VTA1, VTN, WASHC2C, WASHC3, WASHC4, WBP2, WDR1, WDR11, WDR36, WDR41, WDR45B, WDR48, WDR5, WDR77, XPO1,
XPO5, XPO7, XRCC5, XRCC6, XRN2, YAE1, YARS1, YBX1, YBX3, YES1, YIPF1, YKT6, YTHDC2, YTHDF2, YWHAB, YWHAE, YWHAG, YWHAH, YWHAQ, YWHAZ, ZC3H15, ZC3HAV1, ZHX1, ZMAT5, ZNF768,
ZNFX1, ZW10, ZYX
